Organism: Homo sapiens
Source: CellMarker 2.0
Tissue: Undefined
Condition: Prostate Cancer

Marker genes (1):
- MS4A1 (membrane spanning 4-domains A1): reported as CD20; experiment (PMID 24475900)

Cell type: B cell, Undefined, Prostate Cancer
Cell Ontology: CL:0000236
Papers: Tumor infiltrating B-cells are increased in prostate cancer tissue. Journal of translational medicine 2014 (PMID 24475900)
